humeroradial synostosis
Homo sapiens, Harmonizome dataset HPO Gene-Disease Associations

An abnormal osseous union (fusion) between the radius and the humerus. (Human Phenotype Ontology, HP_0003041)

Link: http://compbio.charite.de/hpoweb/showterm?id=HP:0003041
Set type: phenotype
Association: gene-phenotype associations by mapping disease genes to disease phenotypes
Measurement: association by data aggregation

Genes (9):
CYP26B1, FGF9, FGFR1, FGFR2, GDF5, NOG, POR, PTDSS1, WNT7A
